Transcription factor: HOXA9 (homeobox A9)
Species: Homo sapiens
Database: ChEA3 tissue library, circulatory
Content: genes co-expressed with the factor in samples of this tissue

Co-expressed genes (300):
HOXA10, HHEX, ERG, HOXD4, HOXA7, HOXA11, PRXL2A, FGD5, FAM78A, MEX3A, IGF2BP1, CLEC14A, HOXD8, CCNJL, HOXA6, TAMALIN, SHROOM2, HOXA4, HOXB7, ARAP3, ZSCAN16, SNCA, ESAM, ALDH1A2, CTBP2,
SOX18, FAM43A, TRAF7, GIMAP1, ZCCHC3, PURG, CAVIN2, DMTN, HOXA2, ISL1, PRICKLE1, CCNJ, MAP3K11, PBX2, SPNS2, FLI1, MARCKSL1, TIE1, GATA2, RAB15, GMPR, MTUS1, SHE, SOX7, EPHB2,
LYL1, ARHGEF15, MDFI, RHOJ, NOS3, SIPA1, ELK3, ANP32A, MYRIP, MAML3, AC009336.19, SLC45A3, CDH5, HOXA5, NINL, EXOC6, MANSC1, DIPK1B, ADCY4, CCDC88C, GNAI2, CMIP, ARHGAP17, BEND7, ECSCR,
SH2B3, REPIN1, INKA1, C17orf58, LATS2, TAL1, MDK, PROCR, PRCP, NHSL2, VWF, ADAMTS7P1, CTCF, DAB2IP, ZCCHC18, RGS12, WSCD1, MFNG, SEMA6C, TMEM88, SLC29A1, C1orf226, PLCG1, NXN, TIPE1,
ZNF521, ABI3, COL18A1, NR2F2, CCM2L, MAP4K2, FRAT1, MTA1, C1QTNF5, ZMYND8, UBE2R2, ZNF618, PRPSAP1, BEX4, TSPAN18, AC255361.1, JAG2, PALMD, BMP6, NBEAL2, FRAT2, ARVCF, WWC3, PPM1F, BLMH,
BMX, TCN2, RASIP1, HIP1R, MAP3K3, NUP62, GIT1, TXNDC5, FRMD4B, RGL2, FIGNL2, NYNRIN, TLE2, MMRN2, PRR29, PARVB, GPR143, CYYR1, USP48, EPHB4, LIMD2, ZNF496, NRARP, ICAM2, HNRNPUL1,
GATA3, BCL6B, ZNF711, TGM2, PECAM1, NUDT14, HIP1, THEM6, GBGT1, SELENON, WWTR1, RAPGEF1, SMARCA4, FAM174B, TMCC3, KIF26A, CDH24, DCAF12L1, TSPAN14, TRIM47, NSMCE4A, PIK3C2B, C1orf115, GRAP, ST6GAL1,
TMEM255B, TAOK2, ADAM15, HTR1B, F11R, DOCK6, ILF3, EML3, NRROS, MAPRE2, REC8, BRD3, ZC4H2, STX3, EFCC1, FAM124B, SMARCC2, TMEM39B, SOX13, BFSP1, FBLIM1, RP11-506K19.1, HOMER3, SHANK3, AGAP3,
TCF3, SKAP2, LPCAT2, GGA3, KLHL13, MED24, TRIM5, BMF, GIMAP8, EMCN, GLYR1, NFATC1, THSD1, CALCRL, PDGFB, HMGN2P15, SOX4, CD109, INPP5D, GDPD5, TAF1C, HDAC7, ALDH1A1, CCDC121, PRKD2,
UBN1, HAPLN3, F2R, LYPD6, TGFB1, DCHS1, PRRG2, FAM171A1, TGFBRAP1, ECE1, ZNF608, BMP4, PLPP4, ZFTA, SH2D3C, ASH2L, CD93, APP, JCAD, ORAI2, VWFP1, TMEM109, CEP68, SF3A2, ATXN7L3,
WASF2, KLHL4, HLA-E, TXNRD2, XRCC1, ST13, TBX1, SLC25A29, EFNB2, EFEMP1, HSPG2, ZFYVE19, PRKAR1B, TLE3, ZNF358, FCGRT, PLXND1, OSBP2, RFK, SEMA3F, DAPK1, HOXB4, PATZ1, MMRN1, GPR162,
DACH1, CRIP2, CADM4, SLAIN1, FBXL19, MYO6, USP51, ROBO4, KHSRP, HSPB1, ROBO3, TEAD2, RNASE1, EFNA4, CYTH2, RALB, LDB2, ADAMTS18, PIR, SWAP70, FKBP1A, JUP, ODAD2, EHD4, GIMAP2
